GO term: negative regulation of ribosomal large subunit export from nucleus
Species: Mus musculus
Database: Gene Ontology annotations
Description: Any process that stops, prevents, or reduces the frequency, rate or extent of ribosomal large subunit export from nucleus.
Identifier: GO:2000204
Synonyms: negative regulation of ribosomal large subunit export from cell nucleus; negative regulation of ribosomal large subunit export out of nucleus; negative regulation of ribosomal large subunit transport from nucleus to cytoplasm; negative regulation of ribosomal large subunit-nucleus export
Parent terms: is a negative regulation of ribosomal subunit export from nucleus; is a regulation of ribosomal large subunit export from nucleus
Regulates: negatively regulates ribosomal large subunit export from nucleus
Aspect: biological process
Evidence codes: ISO sequence orthology

Genes annotated directly (1):
- Rbm10 (RNA binding motif protein 10): involved in, ISO
